monoacylglycerol lipase activity
Rattus norvegicus, Gene Ontology annotations

Catalysis of the reaction: a monoacylglycerol + H2O = a fatty acid + glycerol + H+.

Identifier: GO:0047372
Parent terms: is a lipase activity; is a carboxylic ester hydrolase activity
Aspect: molecular function
Evidence codes: EXP inferred from experiment; IBA biological aspect of ancestor; IDA direct assay; IEA electronic annotation; ISO sequence orthology; ISS sequence or structural similarity; TAS traceable author statement

Genes annotated directly (17):
- Abhd1 (abhydrolase domain containing 1): enables, IBA
- Abhd12 (abhydrolase domain containing 12, lysophospholipase): enables, IEA; ISS; ISO
- Abhd15 (abhydrolase domain containing 15): enables, IBA
- Abhd16a (abhydrolase domain containing 16A, phospholipase): enables, IEA; ISS; IBA; ISO
- Abhd16b (abhydrolase domain containing 16B): enables, IBA; IEA
- Abhd2 (abhydrolase domain containing 2, acylglycerol lipase): enables, IEA; IBA; ISO
- Abhd3 (abhydrolase domain containing 3, phospholipase): enables, IBA
- Abhd6 (abhydrolase domain containing 6, acylglycerol lipase): enables, IEA; ISS; IBA; ISO
- Dagla (diacylglycerol lipase, alpha): enables, IEA; ISO
- Daglb (diacylglycerol lipase, beta): enables, ISO
- Ephx1 (epoxide hydrolase 1): enables, IEA
- Faah (fatty acid amide hydrolase): enables, IDA PMID:17649977; IEA; ISO
- Lipc (lipase C, hepatic type): enables, IDA PMID:6696938
- Lipe (lipase E, hormone sensitive type): enables, IDA PMID:15627655; EXP PMID:6643478; IEA; ISS; 1 more
- Mgll (monoglyceride lipase): enables, IDA PMID:17649977; TAS; IEA; ISS; 2 more
- Plb1 (phospholipase B1): enables, IEA
- Pnliprp2 (pancreatic lipase related protein 2): enables, ISS; IEA; ISO
